Gene set: WP_RENIN_ANGIOTENSIN_ALDOSTERONE_SYSTEM_RAAS
Species: Homo sapiens
Database: MSigDB 2026.2.Hs, WikiPathways
Description: Renin angiotensin aldosterone system RAAS
Exact source: WP4756

Members (44):
ACE, AGT, AGTR1, AGTR2, ATF1, ATF2, ATF4, ATF6B, CALM1, CALM2, CALM3, CALML3, CALML4, CALML5, CALML6, CAMK1, CAMK1D, CAMK1G, CAMK2A, CAMK2B, CAMK2D, CAMK2G, CAMK4, CMA1, CREB1,
CREB3, CREB3L1, CREB3L2, CREB3L3, CREB3L4, CREB5, CTSG, CYP11A1, CYP11B2, CYP21A2, GNAQ, HSD3B1, HSD3B2, ITPR1, ITPR2, ITPR3, PLCB2, REN, STAR
